# eating behavior (GO:0042755)

Organism: Homo sapiens
Source: miEAA, GO Annotations indirect mature

microRNAs (79):
- hsa-miR-6809-3p
- hsa-miR-618
- hsa-miR-92a-3p
- hsa-miR-4516
- hsa-miR-365a-5p
- hsa-let-7a-5p
- hsa-let-7c-5p
- hsa-miR-4720-3p
- hsa-miR-519a-3p
- hsa-miR-20b-5p
- hsa-miR-340-5p
- hsa-miR-4768-5p
- hsa-miR-17-5p
- hsa-miR-7158-5p
- hsa-miR-544a
- hsa-miR-181a-5p
- hsa-miR-7113-5p
- hsa-miR-874-3p
- hsa-miR-410-5p
- hsa-miR-4441
- hsa-miR-29b-1-5p
- hsa-miR-6760-5p
- hsa-miR-500b-3p
- hsa-miR-1234-3p
- hsa-miR-1181
- hsa-miR-7110-3p
- hsa-miR-4685-5p
- hsa-miR-877-3p
- hsa-miR-21-3p
- hsa-miR-106a-5p
- hsa-miR-548n
- hsa-miR-520c-3p
- hsa-miR-6789-3p
- hsa-miR-519d-3p
- hsa-miR-365b-5p
- hsa-miR-6875-3p
- hsa-miR-93-5p
- hsa-miR-5681a
- hsa-miR-4438
- hsa-miR-6837-5p
- hsa-miR-3199
- hsa-miR-4804-3p
- hsa-miR-148a-3p
- hsa-miR-223-3p
- hsa-let-7e-5p
- hsa-miR-7151-3p
- hsa-miR-323a-3p
- hsa-miR-371b-3p
- hsa-miR-4684-5p
- hsa-miR-337-3p
- hsa-miR-6807-5p
- hsa-miR-124-3p
- hsa-miR-23a-3p
- hsa-miR-375-3p
- hsa-miR-1288-5p
- hsa-miR-155-5p
- hsa-miR-130b-3p
- hsa-miR-21-5p
- hsa-miR-29b-3p
- hsa-miR-5581-3p
- hsa-miR-6762-3p
- hsa-miR-106b-5p
- hsa-miR-4778-3p
- hsa-miR-922
- hsa-miR-125a-5p
- hsa-miR-138-2-3p
- hsa-miR-8052
- hsa-miR-4270
- hsa-miR-1178-3p
- hsa-miR-20a-5p
- hsa-miR-125b-5p
- hsa-miR-6878-5p
- hsa-miR-6845-3p
- hsa-miR-6754-5p
- hsa-miR-6833-3p
- hsa-miR-6872-3p
- hsa-miR-124-5p
- hsa-miR-6871-3p
- hsa-miR-200a-3p
